Organism: Homo sapiens
Source: Enrichr library DisGeNET
Set type: genes associated with a disease
Resource: https://www.disgenet.org

Genes (9):
- IGFBP2 (insulin like growth factor binding protein 2)
- INSR (insulin receptor)
- RFX7 (regulatory factor X7)
- IGFBP5 (insulin like growth factor binding protein 5)
- CUL7 (cullin 7)
- UROD (uroporphyrinogen decarboxylase)
- OBSL1 (obscurin like cytoskeletal adaptor 1)
- ANKRA2 (ankyrin repeat family A member 2)
- CCDC8 (coiled-coil domain containing 8 subunit of 3M complex)

Gene list: Miller-McKusick-Malvaux-Syndrome (3M Syndrome)
